Structure: nasal cavity
Species: Mus musculus
Database: Alliance of Genome Resources curated wild-type expression
Identifier: EMAPA:17604
Parent terms: part of nose
Child terms with annotated genes: nasal cavity epithelium (3206); nasal cavity mucosa (315); nasal gland (24)
Aspect: anatomical structure
Further genes annotated only to more specific terms: 3154

Genes expressed here (133):
- Nr2f2 (nuclear receptor subfamily 2, group F, member 2): (TS20, RNA in situ) PMID:41253813; (TS21, RNA in situ) PMID:41253813
- Tub (TUB bipartite transcription factor): (TS26, RNA in situ) PMID:9700199
- Itgb8 (integrin beta 8): (TS23, RNA in situ) PMID:21267068
- Crym (crystallin, mu): (TS23, RNA in situ) PMID:21267068
- Vim (vimentin): (TS23, immunohistochemistry) PMID:8261138
- Lpar2 (lysophosphatidic acid receptor 2): (TS21, RNA in situ) PMID:12401212
- Pdgfc (platelet-derived growth factor, C polypeptide): (TS20, immunohistochemistry) PMID:11744381
- Apod (apolipoprotein D): (TS23, RNA in situ) PMID:11744388
- Aox3 (aldehyde oxidase 3): (TS23, RNA in situ) PMID:21267068
- Cfap206 (cilia and flagella associated protein 206): (TS28, RNA in situ) PMID:32376681; (TS25, RNA in situ) PMID:32376681
- Fbln1 (fibulin 1): (TS23, RNA in situ) PMID:21267068
- S1pr1 (sphingosine-1-phosphate receptor 1): (TS21, RNA in situ) PMID:12401212
- Map1lc3b (microtubule-associated protein 1 light chain 3 beta): (TS20, RNA in situ) PMID:18069693
- Tenm2 (teneurin transmembrane protein 2): (TS23, RNA in situ) PMID:12915301
- Zfp24 (zinc finger protein 24): (TS21, RNA in situ) PMID:18096443
- Crispld1 (cysteine-rich secretory protein LCCL domain containing 1): (TS23, RNA in situ) PMID:21267068
- Fgf8 (fibroblast growth factor 8): (TS22, RNA in situ) PMID:16123981
- Bmp7 (bone morphogenetic protein 7): (TS20, RNA in situ) PMID:7605753; (TS22, RNA in situ) PMID:7605753; 1 more
- Sod1 (superoxide dismutase 1, soluble): (TS25, immunohistochemistry) PMID:18716442; (TS22, RNA in situ) PMID:17786570; 1 more
- Parp9 (poly (ADP-ribose) polymerase family, member 9): (TS22, RNA in situ) PMID:18069692; (TS25, RNA in situ) PMID:18069692
- S1pr3 (sphingosine-1-phosphate receptor 3): (TS21, RNA in situ) PMID:12401212
- Prokr2 (prokineticin receptor 2): (TS23, RNA in situ) PMID:21267068
- Foxm1 (forkhead box M1): (TS23, immunohistochemistry) PMID:21270518
- Inhba (inhibin beta-A): (TS20, RNA in situ) PMID:7821227; (TS21, RNA in situ) PMID:7821227
- Fap (fibroblast activation protein): (TS23, RNA in situ) PMID:21267068
- Stra6 (stimulated by retinoic acid gene 6): (TS20, RNA in situ) PMID:9203140
- Cdca4 (cell division cycle associated 4): (TS23, RNA in situ) PMID:16546331; (TS21, RNA in situ) PMID:16546331; 1 more
- Lrrc32 (leucine rich repeat containing 32): (TS22, RNA in situ) PMID:8840187
- Emx2 (empty spiracles homeobox 2): (TS21, RNA in situ) PMID:1352754
- Cacna1d (calcium channel, voltage-dependent, L type, alpha 1D subunit): (TS23, RNA in situ) PMID:21267068
- Pgk1 (phosphoglycerate kinase 1): (TS23, RNA in situ) PMID:21267068
- Sybu (syntabulin (syntaxin-interacting)): (TS23, RNA in situ) PMID:21267068
- Serpina5 (serine (or cysteine) peptidase inhibitor, clade A, member 5): (TS22, immunohistochemistry) PMID:20229239
- Efnb1 (ephrin B1): (TS21, RNA in situ) PMID:7649373; (TS20, RNA in situ) PMID:7649373
- Aldh1a2 (aldehyde dehydrogenase family 1, subfamily A2): (TS21, RNA in situ) PMID:9106168
- Arf4 (ARF GTPase 4): (TS23, RNA in situ) PMID:21267068
- Nutf2 (nuclear transport factor 2): (TS23, RNA in situ) PMID:21267068
- Gpx7 (glutathione peroxidase 7): (TS23, RNA in situ) PMID:21267068
- Lpar3 (lysophosphatidic acid receptor 3): (TS20, RNA in situ) PMID:18924241; (TS21, RNA in situ) PMID:12401212
- Foxc1 (forkhead box C1): (TS23, RNA in situ) PMID:21267068
- Cdkn1c (cyclin dependent kinase inhibitor 1C): (TS21, immunohistochemistry) PMID:11677056
- Cdo1 (cysteine dioxygenase 1, cytosolic): (TS22, RNA in situ) PMID:26119969
- Atp6v1b1 (ATPase, H+ transporting, lysosomal V1 subunit B1): (TS23, RNA in situ) PMID:21267068
- Hes1 (hes family bHLH transcription factor 1): (TS20, RNA in situ) PMID:10804175
- Dtx3l (deltex 3-like, E3 ubiquitin ligase): (TS22, RNA in situ) PMID:18069692; (TS20, RNA in situ) PMID:18069692
- Cdk3 (cyclin dependent kinase 3): (TS20, RNA in situ) PMID:11172011
- Calca (calcitonin/calcitonin-related polypeptide, alpha): (TS23, immunohistochemistry) PMID:8261138
- Ly6c1 (lymphocyte antigen 6 family member C1): (TS23, RNA in situ) PMID:21267068
- Parm1 (prostate androgen-regulated mucin-like protein 1): (TS23, RNA in situ) PMID:21267068
- Six3 (sine oculis-related homeobox 3): (TS26, RNA in situ) PMID:8575305
- Pla2g7 (phospholipase A2, group VII (platelet-activating factor acetylhydrolase, plasma)): (TS23, RNA in situ) PMID:21267068
- Tgfb1 (transforming growth factor, beta 1): (TS23, immunohistochemistry) PMID:3320058
- Sema4d (sema domain, immunoglobulin domain (Ig), transmembrane domain (TM) and short cytoplasmic domain, (semaphorin) 4D): (TS21, RNA in situ) PMID:18799546; (TS23, RNA in situ) PMID:18799546
- Braf (B-Raf proto-oncogene, serine/threonine kinase): (TS26, RNA in situ) PMID:28973166
- Gata2 (GATA binding protein 2): (TS21, RNA in situ) PMID:41253813; (TS22, RNA in situ) PMID:41253813; 1 more
- Fst (follistatin): (TS20, RNA in situ) PMID:7821227; (TS23, RNA in situ) PMID:21267068; 1 more
- Otx1 (orthodenticle homeobox 1): (TS20, RNA in situ) PMID:8101484
- Bcs1l (BCS1 homolog, ubiquinol-cytochrome c reductase complex chaperone): (TS26, immunohistochemistry) PMID:17049929; (TS25, immunohistochemistry) PMID:17049929
- Dclk2 (doublecortin-like kinase 2): (TS23, RNA in situ) PMID:21267068
- Trp53 (transformation related protein 53): (TS20, RNA in situ) PMID:1821855
- Atf7ip (activating transcription factor 7 interacting protein): (TS24, RNA in situ) PMID:10777215; (TS22, RNA in situ) PMID:10777215
- Wtip (WT1 interacting protein): (TS22, RNA in situ) PMID:19785987
- Tfap2b (transcription factor AP-2 beta): (TS21, RNA in situ) PMID:41253813; (TS23, RNA in situ) PMID:29122676; 2 more
- Pdgfra (platelet derived growth factor receptor, alpha polypeptide): (TS22, RNA in situ) PMID:1451656
- Fscn1 (fascin actin-bundling protein 1): (TS22, RNA in situ) PMID:15465486; (TS20, RNA in situ) PMID:15465486
- Dnaaf2 (dynein, axonemal assembly factor 2): (TS23, RNA in situ) PMID:21267068
- Lpar1 (lysophosphatidic acid receptor 1): (TS21, RNA in situ) PMID:12401212
- Lypd1 (Ly6/Plaur domain containing 1): (TS23, RNA in situ) PMID:21267068
- Prxl2a (peroxiredoxin like 2A): (TS23, RNA in situ) PMID:21267068
- Tfap2a (transcription factor AP-2, alpha): (TS23, immunohistochemistry) PMID:10803593; (TS21, immunohistochemistry) PMID:10803593
- Cln3 (CLN3 lysosomal/endosomal transmembrane protein, battenin): (TS26, RNA in situ) PMID:27453211; (TS24, RNA in situ) PMID:27453211
- Mirc13: (TS26, knock-in reporter) PMID:22570807
- 1700012B09Rik (RIKEN cDNA 1700012B09 gene): (TS26, RT-PCR) PMID:28666954
- Rogdi (rogdi homolog): (TS24, RNA in situ) PMID:38172607
- Celsr2 (cadherin, EGF LAG seven-pass G-type receptor 2): (TS23, RNA in situ) PMID:11850187
- Pten (phosphatase and tensin homolog): (TS23, RNA in situ) PMID:10381580
- Gsc (goosecoid homeobox): (TS20, immunohistochemistry) PMID:24290375; (TS22, RNA in situ) PMID:41253813; 3 more
- Crabp1 (cellular retinoic acid binding protein I): (TS21, RNA in situ) PMID:1966045
- Aimp1 (aminoacyl tRNA synthetase complex-interacting multifunctional protein 1): (TS22, RNA in situ) PMID:10878614
- Fosl2 (fos-like antigen 2): (TS21, RNA in situ) PMID:7700631; (TS27, RNA in situ) PMID:7700631; 2 more
- Vmn2r122 (vomeronasal 2, receptor, 122): (TS20, RNA in situ) PMID:16326081
- Dcn (decorin): (TS24, RNA in situ) PMID:7961765
- Pcdh20 (protocadherin 20): (TS23, RNA in situ) PMID:21267068
- Ap1m2 (adaptor protein complex AP-1, mu 2 subunit): (TS24, RNA in situ) PMID:10338135
- Myl9 (myosin, light polypeptide 9, regulatory): (TS23, RNA in situ) PMID:21267068
- Pax3 (paired box 3): (TS20, immunohistochemistry) PMID:24290375; (TS21, RNA in situ) PMID:41253813
- Hdac1 (histone deacetylase 1): (TS21, RNA in situ) PMID:20979029
- Penk (preproenkephalin): (TS23, RNA in situ) PMID:29122676
- Alx1 (ALX homeobox 1): (TS23, RNA in situ) PMID:29122676
- Zfp750 (zinc finger protein 750): (TS23, RNA in situ) PMID:21267068
- Rdh10 (retinol dehydrogenase 10 (all-trans)): (TS20, RNA in situ) PMID:28169399
- Plagl1 (pleiomorphic adenoma gene-like 1): (TS20, RNA in situ) PMID:11578877
- Rarb (retinoic acid receptor, beta): (TS21, RNA in situ) PMID:10842077
- Hoxb5 (homeobox B5): (TS23, RNA in situ) PMID:21267068
- Vangl2 (VANGL planar cell polarity 2): (TS24, immunohistochemistry) PMID:16962386
- Gnrh1 (gonadotropin releasing hormone 1): (TS23, immunohistochemistry) PMID:10803593; (TS22, immunohistochemistry) PMID:10842061; 2 more
- Myt1 (myelin transcription factor 1): (TS20, RNA in situ) PMID:12351189
- Gata3 (GATA binding protein 3): (TS23, RNA in situ) PMID:21267068
- Tgif2 (TGFB-induced factor homeobox 2): (TS23, RNA in situ) PMID:15749073; (TS20, RNA in situ) PMID:15749073
- Osmr (oncostatin M receptor): (TS28, RNA in situ) PMID:12049776
- Slitrk6 (SLIT and NTRK-like family, member 6): (TS23, RNA in situ) PMID:21267068
- Ccndbp1 (cyclin D-type binding-protein 1): (TS24, RNA in situ) PMID:17256742
- Arid5b (AT-rich interaction domain 5B): (TS21, RNA in situ) PMID:11404092; (TS20, RNA in situ) PMID:11404092
- Fgf2 (fibroblast growth factor 2): (TS24, immunohistochemistry) PMID:11819092
- Kdr (kinase insert domain protein receptor): (TS24, immunohistochemistry) PMID:41015105
- Ror2 (receptor tyrosine kinase-like orphan receptor 2): (TS22, RNA in situ) PMID:19785987
- Palmd (palmdelphin): (TS26, RNA in situ) PMID:16765103
- Osbpl6 (oxysterol binding protein-like 6): (TS23, RNA in situ) PMID:21267068
- Ptprg (protein tyrosine phosphatase receptor type G): (TS22, knock-in reporter) PMID:16782895
- Tbx22 (T-box 22): (TS20, RNA in situ) PMID:41253813; (TS22, RNA in situ) PMID:41253813
- Foxj1 (forkhead box J1): (TS26, RT-PCR) PMID:28666954
- Osr2 (odd-skipped related 2): (TS25, RNA in situ) PMID:23872338
- Osr1 (odd-skipped related transcription factor 1): (TS20, RNA in situ) PMID:10473132
- Adra2c (adrenergic receptor, alpha 2c): (TS24, RNA in situ) PMID:9415717; (TS22, RNA in situ) PMID:9415717
- Epha6 (Eph receptor A6): (TS21, RNA in situ) PMID:26941654
- Cygb (cytoglobin): (TS21, RNA in situ) PMID:16899760
- Hdac3 (histone deacetylase 3): (TS21, RNA in situ) PMID:20979029
- Map1lc3a (microtubule-associated protein 1 light chain 3 alpha): (TS20, RNA in situ) PMID:18069693
- Tmem132c (transmembrane protein 132C): (TS23, RNA in situ) PMID:21267068
- Cyp3a11 (cytochrome P450, family 3, subfamily a, polypeptide 11): (TS23, RNA in situ) PMID:21267068
- Id1 (inhibitor of DNA binding 1, HLH protein): (TS21, RNA in situ) PMID:1361374
- Prph (peripherin): (TS21, immunohistochemistry) PMID:10842061
- Dlg1 (discs large MAGUK scaffold protein 1): (TS22, knock-in reporter) PMID:11238884
- Lama4 (laminin, alpha 4): (TS23, RNA in situ) PMID:21267068
- Odr4 (odr4 GPCR localization factor homolog): (TS23, RNA in situ) PMID:21267068
- Dpyd (dihydropyrimidine dehydrogenase): (TS23, RNA in situ) PMID:21267068
- Foxa1 (forkhead box A1): (TS23, immunohistochemistry) PMID:15567715; (TS26, immunohistochemistry) PMID:15567715
- Maob (monoamine oxidase B): (TS22, RNA in situ) PMID:12900932; (TS20, RNA in situ) PMID:12900932; 1 more
- S1pr2 (sphingosine-1-phosphate receptor 2): (TS21, RNA in situ) PMID:12401212
- Ptbp1 (polypyrimidine tract binding protein 1): (TS24, knock-in reporter) PMID:21423341; (TS20, knock-in reporter) PMID:21423341
- Frat1 (frequently rearranged in advanced T cell lymphomas): (TS20, knock-in reporter) PMID:10534617
- Ephb3 (Eph receptor B3): (TS24, RNA in situ) PMID:7478528
- Gli3 (GLI-Kruppel family member GLI3): (TS22, RNA in situ) PMID:8387379
